# GRHL3 (grainyhead like transcription factor 3)

Organism: Homo sapiens
Source: DoRothEA, low-confidence levels D and E
Confidence scale: A (highest, curated) to E (lowest, predicted from motifs or co-expression)

Confidence E, positive mode of regulation (389):
A2ML1, AADACL2, ABCA12, ABHD17C, ACER1, ACP3, ADGRF1, ADGRF4, ADH7, ALDH3A1, ALDH3B2, ALOX12, ALOX12B, ANKRD22, ANXA8, ANXA8L1, AP1M2, AQP3, ARHGAP27, ARHGAP40, ARHGEF5, ATP13A4, ATP2C2, BARX2, BICDL2,
BIRC5, BNC1, BNIPL, BPIFC, C19orf33, C1orf116, C1orf210, C1orf74, C6orf132, CALML3, CALML5, CAMSAP3, CAPNS2, CBLC, CD164L2, CD82, CDC42BPG, CDCA2, CDCP1, CDH1, CDK1, CDK5R1, CERS3, CES2, CGN,
CKMT1B, CLCA2, CLCA4, CLDN1, CLDN4, CLIC3, CNFN, COL17A1, CORO2A, COXFA4L3, CPA4, CRB3, CRCT1, CRNN, CRYBG1, CRYBG2, CST6, CSTA, CSTB, CWH43, CXCL17, CXCR2, CYP2C18, CYP2J2, CYP4F22,
CYP4F3, CYSRT1, DAPL1, DAPP1, DBI, DEFB1, DENND2C, DENND2D, DHRS1, DLK2, DLX3, DMKN, DQX1, DSC2, DSC3, DSG1, DSG3, DSP, DUOX1, DUOXA1, E2F2, EFNA3, EHF, ELMO3, ENDOU,
EPGN, EPHA1, EPHX3, EPN3, EPS8L1, ESPL1, ESRP1, ESRP2, EVPL, F12, FABP5, FAM110A, FAM25A, FAM3D, FAT2, FBXL16, FETUB, FGFBP1, FGFR3, FLG, FLG2, FOXE1, FOXN1, FUT2, FUT3,
FXYD3, GALE, GALNT5, GBP6, GGT6, GIPC1, GJB2, GJB3, GJB4, GJB5, GJB6, GLTP, GNA15, GPR157, GPR15LG, GPR87, GPRIN2, GRB7, GRHL1, GRHL2, GSDMC, HCAR2, HMGA1, HMGCR, HMMR,
HOPX, IFNLR1, IGFL1, IGSF9, IKBKE, IL18, IL1RN, IL20RB, IL22RA1, IL36A, IL36RN, INAVA, INCENP, IPPK, IQANK1, IRX4, IVL, JPT1, JUP, KCNK1, KCTD5, KDF1, KIF11, KLC3, KLK1,
KLK10, KLK11, KLK12, KLK13, KLK5, KLK7, KLK8, KPLCE, KPRP, KRT10, KRT13, KRT14, KRT15, KRT16, KRT17, KRT23, KRT31, KRT4, KRT5, KRT6A, KRT6B, KRT6C, KRT78, KRT80, KRTCAP3,
KRTDAP, LAD1, LARGE2, LGALS7, LGALS7B, LGALS9C, LIPH, LIPM, LLGL2, LY6D, LY6G6C, LYPD2, LYPD3, MAB21L4, MAL2, MALL, MAP3K9, MARK2, MREG, MST1R, MUC21, MYH14, NCCRP1, NECTIN1, NECTIN4,
NHERF1, NIPAL1, NMU, NUAK2, OIP5, OTOP3, OVOL1, P2RY2, PADI1, PAK6, PDZK1IP1, PERM1, PERP, PGD, PGLYRP3, PGLYRP4, PHLDB3, PI3, PKP1, PKP3, PLA2G3, PLA2G4D, PLA2G4E, PLA2G4F, PLEKHG6,
PLEKHN1, POF1B, PPL, PPP1R14C, PROM2, PRR15L, PRRG4, PRSS16, PRSS2, PRSS22, PRSS27, PRSS8, PTK6, PTTG1, RAB10, RAB25, RAET1E, RAET1G, RAET1L, RAPGEFL1, RASAL1, RCC2, RDH12, REEP4, RHBDL2,
RHCG, RHOD, RHOV, RIPK4, RMI2, RNF222, RNF223, RNF39, S100A14, S100A16, S100A2, S100A8, S100A9, SACK1A, SACK1B, SACK1C, SACK1F, SACK1G, SACK1H, SBSN, SCEL, SCNN1A, SDC1, SDR16C5, SDR42E1,
SDR9C7, SERPINA12, SERPINB12, SERPINB13, SERPINB2, SERPINB3, SERPINB4, SERPINB5, SFN, SGPP2, SH2D3A, SH3BP1, SIRT7, SLC28A3, SLC39A2, SLC4A11, SLURP1, SMAGP, SOWAHB, SOX15, SPINK5, SPINK7, SPINT1, SPINT2, SPRR1A,
SPRR1B, SPRR2A, SPRR2B, SPRR2D, SPRR2E, SPRR2G, SPRR3, SPTBN2, SRPK1, ST14, STAP2, STRBP, SULT2B1, SYT8, TACSTD2, TFAP2B, TFAP2C, TGFA, TGM1, TGM3, TGM5, THOC3, TIAM1, TINCR, TLCD3A,
TMEM102, TMEM154, TMEM184A, TMEM40, TMEM41A, TMEM45B, TMEM79, TMPRSS11A, TMPRSS11B, TMPRSS11D, TMPRSS11E, TMPRSS11F, TMPRSS13, TMPRSS4, TNS4, TP63, TPRG1, TRIM16, TRIM29, TRPM1, TTC22, TTC39A, TTC9, TTLL12, TUFT1,
TXNDC17, UGT1A7, UNC93A, UPK1A, USH1G, VAMP8, WFDC5, WNK4, WNT7B, WWC1, ZBED2, ZDHHC5, ZNF185, ZNF750
